Organism: Schizosaccharomyces pombe
Source: PomBase single-locus phenotype annotations

Genes whose perturbation gives this phenotype (1):
- arp3 (ARP2/3 actin-organizing complex actin-related protein subunit Arp3): arp3delta (deletion, microscopy) PMID:9765059

Phenotype: inviable after spore germination, without cell division, with abnormal cell morphology and abnormal actin cortical patch localization
A phenotype in which a spore germinates to produce an inviable cell that does not divide, has an abnormal morphology, and in which actin cortical patch localization is abnormal.
Identifier: FYPO:0004558
Synonyms: inviable after spore germination, undivided cell, with abnormal cell morphology and abnormal actin cortical patch localization; inviable after spore germination, without cell division, with abnormal cell morphology and abnormal actin cortical patch localisation; inviable after spore germination, without cell division, with abnormal cell morphology and abnormal actin patch localization; inviable after spore germination, without cell division, with abnormal cell morphology and abnormal F-actin patch localization; inviable following spore germination, without cell division, with abnormal cell morphology and abnormal actin cortical patch localization; inviable germinated spore, without cell division, with abnormal cell morphology and abnormal actin cortical patch localization
Parent terms: is a abnormal actin cortical patch localization during vegetative growth; is a inviable after spore germination, without cell division; is a inviable vegetative cell with abnormal cell morphology
